blood coagulation, fibrin clot formation
Homo sapiens, Gene Ontology annotations

A protein activation cascade that contributes to blood coagulation and consists of the cascade of enzymatic reactions initiated by physical damage to the wall of a blood vessel, leading to the formation of a formation of a fibrin clot at the site of the injury. The process also includes numerous positive and negative regulatory events.

Identifier: GO:0072378
Parent terms: is a protein activation cascade; part of blood coagulation
Child terms with annotated genes: blood coagulation, intrinsic pathway (13); blood coagulation, extrinsic pathway (3); blood coagulation, common pathway (5)
Aspect: biological process
Evidence codes: IBA biological aspect of ancestor; IDA direct assay; IEA electronic annotation; IMP mutant phenotype; NAS non-traceable author statement

Genes annotated directly (10):
- F13A1 (coagulation factor XIII A chain): involved in, IDA PMID:27363989; IBA; IEA
- F13B (coagulation factor XIII B chain): involved in, IDA PMID:27363989
- F3 (coagulation factor III, tissue factor): involved in, NAS PMID:18640965
- F7 (coagulation factor VII): involved in, NAS PMID:18640965
- FBLN1 (fibulin 1): involved in, IDA PMID:7642629
- FGA (fibrinogen alpha chain): involved in, IDA PMID:16846481; IEA
- FGB (fibrinogen beta chain): involved in, IDA PMID:16846481; IBA
- FGG (fibrinogen gamma chain): involved in, IMP PMID:11001902; IDA PMID:16846481; IBA; IEA
- FN1 (fibronectin 1): involved in, IDA PMID:3997886
- THBS1 (thrombospondin 1): involved in, IDA PMID:3997886

Complexes and other annotated entities (5):
- Coagulation factor VIIa - tissue factor complex: involved in, NAS PMID:18640965
- Coagulation factor XIIIa complex: involved in, IDA PMID:27363989
- Fibrin clot: involved in, IDA PMID:16846481
- Fibrin complex: involved in, IDA PMID:16846481
- Fibrinogen complex: involved in, IDA PMID:16846481

Further genes annotated to more specific terms (15):
F12, GP9, F2, FLNA, GP1BB, F10, THBD, APOH, F5, GP5, F8, F11, F9, KLKB1, GP1BA
